Organism: Canis lupus familiaris
Source: Gene Ontology annotations
Aspect: biological process
Evidence codes: IEA electronic annotation; ISS sequence or structural similarity

Genes annotated directly (2):
- ADRB2 (adrenoceptor beta 2): involved in, IEA; ISS
- HTT (huntingtin): involved in, IEA

GO term: positive regulation of lipophagy
Any process that activates or increases the frequency, rate or extent of lipophagy.
Identifier: GO:1904504
Synonyms: up regulation of lipophagy; up-regulation of lipophagy; upregulation of lipophagy
Parent terms: is a positive regulation of macroautophagy; is a regulation of lipophagy
Regulates: positively regulates lipophagy
